microRNA set: N-glycan trimming in the ER and Calnexin/Calreticulin cycle
Species: Homo sapiens
Database: miEAA, miRPathDB Reactome mature

microRNAs (13):
hsa-miR-4295 hsa-miR-6716-5p hsa-miR-423-3p hsa-miR-130a-3p hsa-miR-653-5p hsa-miR-3666 hsa-miR-2054 hsa-miR-615-3p hsa-miR-301b-3p hsa-miR-454-3p hsa-miR-4738-3p hsa-miR-100-5p hsa-miR-301a-3p
